Organism: Mus musculus
Source: miEAA, GO Annotations indirect mature

microRNAs (1):
mmu-miR-425-5p

microRNA set: histamine binding (GO:0051381)
